Gene set: Exencephaly
Species: Homo sapiens
Database: Enrichr library DisGeNET
Set type: genes associated with a disease
Resource: https://www.disgenet.org

Genes (35):
ZIC2, PYY, PRSS8, CECR2, HSPG2, GHRL, CSF2, MTHFR, CYP1A2, GLI3, TBXT, IFNG, TP53, KDM2B, FOLR2, GRHL3, INS, PAX3, NPY1R, SPINT2, NAT2, ZIC5, IFT88, RRM1, FUZ,
SCARB1, VANGL1, MTHFD1, SKI, GTF2I, VANGL2, FOLR1, CCL2, BBS7, BHMT
